absent sperm flagellum
Mus musculus, Mouse Genome Informatics, Mammalian Phenotype annotations of single-gene genotypes

absence of the whiplike posterior filiform portion of the spermatozoon that provides sperm motility

Identifier: MP:0008545
Synonyms: absent sperm flagella; absent sperm tail
Parent terms: is a abnormal sperm flagellum morphology

Genes whose perturbation gives this phenotype (55):
- repro26: repro26/repro26
- Bbs2 (Bardet-Biedl syndrome 2): Bbs2<tm1Vcs>/Bbs2<tm1Vcs> PMID:15539463
- Mkks (McKusick-Kaufman syndrome): Mkks<tm1Vcs>/Mkks<tm1Vcs> PMID:15772095
- Spmap2 (sperm microtubule associated protein 2): Spmap2<Tg(PDE5A)1Ynk>/Spmap2<Tg(PDE5A)1Ynk> PMID:10747865
- repro20: repro20/repro20
- Cfap53 (cilia and flagella associated protein 53): Cfap53<em1Cya>/Cfap53<em1Cya> PMID:34124066
- repro21: repro21/repro21
- Foxj1 (forkhead box J1): Foxj1<tm1Bph>/Foxj1<tm1Bph> PMID:9739041
- repro28: repro28/repro28
- Katnal2 (katanin p60 subunit A-like 2): Katnal2<m1Anu>/Katnal2<m1Anu> PMID:29136647
- Bbs1 (Bardet-Biedl syndrome 1): Bbs1<tm1Vcs>/Bbs1<tm1Vcs> PMID:18032602
- Cfap65 (cilia and flagella associated protein 65): Cfap65<em1Fzh>/Cfap65<em1Fzh> PMID:31501240; Cfap65<em1Yqt>/Cfap65<em1Yqt> PMID:34231842
- Cfap43 (cilia and flagella associated protein 43): Cfap43<em1Fzh>/Cfap43<em1Fzh> PMID:28552195; Cfap43<em2Fzh>/Cfap43<em2Fzh> PMID:28552195
- Meig1 (meiosis expressed gene 1): Meig1<tm1.2Zzha>/Meig1<tm1.2Zzha> PMID:19805151
- Spatc1l (spermatogenesis and centriole associated 1 like): Spatc1l<em1Choc>/Spatc1l<+> PMID:30026308
- Cetn1 (centrin 1): Cetn1<tm1.1Wbae>/Cetn1<tm1.1Wbae> PMID:23641067
- Bbs4 (Bardet-Biedl syndrome 4): Bbs4<tm1Vcs>/Bbs4<tm1Vcs> PMID:15173597
- Lrrc46 (leucine rich repeat containing 46): Lrrc46<em1Cya>/Lrrc46<em1Cya> PMID:35955660
- swm2: swm2/swm2 PMID:12855593
- Cfap54 (cilia and flagella associated protein 54): Cfap54<Gt(IST10309B2)Tigm>/Cfap54<Gt(IST10309B2)Tigm> PMID:26224312
- Prss50 (serine protease 50): Prss50<em1Cajj>/Prss50<em1Cajj> PMID:33913480
- Cfap70 (cilia and flagella associated protein 70): Cfap70<em2Chnsr>/Cfap70<em2Chnsr> PMID:37352829
- Arl6 (ADP-ribosylation factor-like 6): Arl6<tm2Vcs>/Arl6<tm2Vcs> PMID:22139371
- Cfap44 (cilia and flagella associated protein 44): Cfap44<em1Fzh>/Cfap44<em1Fzh> PMID:28552195
- Septin12 (septin 12): Septin12<tm1.1Plk>/Septin12<+> PMID:19359518
- Golga3 (golgin A3): Golga3<repro27>/Golga3<repro27>
- Npc1 (NPC intracellular cholesterol transporter 1): Npc1<m1N>/Npc1<m1N> PMID:16850391
- Ift56 (intraflagellar transport 56): Ift56<hop>/Ift56<hop> PMID:5088020
- Enkd1 (enkurin domain containing 1): Enkd1<em1Jzho>/Enkd1<em1Jzho> PMID:35301795
- Sgms1 (sphingomyelin synthase 1): Sgms1<Gt(E201D11)Wrst>/Sgms1<Gt(E201D11)Wrst> PMID:27788151
- Bbs5 (Bardet-Biedl syndrome 5): Bbs5<tm1a(EUCOMM)Wtsi>/Bbs5<tm1a(EUCOMM)Wtsi> PMID:33560420
- Qrich2 (glutamine rich 2): Qrich2<em1Xdz>/Qrich2<em1Xdz> PMID:30683861
- Cabcoco1 (ciliary associated calcium binding coiled-coil 1): Cabcoco1<em1Gaof>/Cabcoco1<em1Gaof> PMID:37601242
- Ccdc42 (coiled-coil domain containing 42): Ccdc42<tm1(KOMP)Vlcg>/Ccdc42<tm1(KOMP)Vlcg> PMID:26945718
- Dnah2 (dynein, axonemal, heavy chain 2): Dnah2<em1(IMPC)Tcp>/Dnah2<em1(IMPC)Tcp> PMID:33968937
- Agbl5 (ATP/GTP binding protein-like 5): Agbl5<tm1.2Ics>/Agbl5<tm1.2Ics> PMID:30635446
- Gmcl1 (germ cell-less, spermatogenesis associated 1): Gmcl1<tm1Nkn>/Gmcl1<tm1Nkn> PMID:12556490; Gmcl1<Gt(OST6847)Lex>/Gmcl1<Gt(OST6847)Lex> PMID:12556490
- Tpgs1 (tubulin polyglutamylase complex subunit 1): Tpgs1<Gt(ROSA22)Sor>/Tpgs1<Gt(ROSA22)Sor> PMID:12242242
- Cfap61 (cilia and flagella associated protein 61): Cfap61<em1Mngx>/Cfap61<em1Mngx> PMID:34792097; Cfap61<em1Yqt>/Cfap61<em1Yqt> PMID:35387802
- Ttll1 (tubulin tyrosine ligase-like 1): Ttll1<Gt(OST372941)Lex>/Ttll1<Gt(OST372941)Lex> PMID:20442420
- Cfap206 (cilia and flagella associated protein 206): Cfap206<em1Yxc>/Cfap206<em1Yxc> PMID:34255152
- Ccdc181 (coiled-coil domain containing 181): Ccdc181<em1Qsh>/Ccdc181<em1Qsh> PMID:39245650
- Cep78 (centrosomal protein 78): Cep78<em2Gpt>/Cep78<em2Gpt> PMID:36206347; Cep78<em1Xjg>/Cep78<em1Xjg> PMID:36756949
- Armc2 (armadillo repeat containing 2): Armc2<em1Pfr>/Armc2<em1Pfr> PMID:30686508
- Ccdc38 (coiled-coil domain containing 38): Ccdc38<em1Cya>/Ccdc38<em1Cya> PMID:35587122
- Iqcg (IQ motif containing G): Iqcg<esgd12d>/Iqcg<esgd12d>
- Bbs7 (Bardet-Biedl syndrome 7): Bbs7<tm1Vcs>/Bbs7<tm1Vcs> PMID:23572516
- Dnah10 (dynein, axonemal, heavy chain 10): Dnah10<em1Yxc>/Dnah10<em1Yxc> PMID:34237282; Dnah10<em2Yxc>/Dnah10<em2Yxc> PMID:34237282
- Cfap69 (cilia and flagella associated protein 69): Cfap69<em1Fzh>/Cfap69<em1Fzh> PMID:30415212; Cfap69<tm1b(KOMP)Wtsi>/Cfap69<tm1b(KOMP)Wtsi> PMID:29606301
- Hook1 (hook microtubule tethering protein 1): Hook1<azh>/Hook1<azh>
- Lrguk (leucine-rich repeats and guanylate kinase domain containing): Lrguk<Kaos>/Lrguk<Kaos> PMID:25781171
- Dnah8 (dynein, axonemal, heavy chain 8): Dnah8<em1Osb>/Dnah8<em1Osb> PMID:32619401
- Drc1 (dynein regulatory complex subunit 1): Drc1<em1Mngx>/Drc1<em1Mngx> PMID:34169321; Drc1<em2Mngx>/Drc1<em2Mngx> PMID:34169321; Drc1<em3Mngx>/Drc1<em3Mngx> PMID:34169321
- Dzip1 (DAZ interacting protein 1): Dzip1<em1Yxc>/Dzip1<em1Yxc> PMID:32051257
- Ccdc146 (coiled-coil domain containing 146): Ccdc146<em1Cya>/Ccdc146<em1Cya> PMID:38038747
